Organism: Homo sapiens
Source: DisGeNET, all sources
Class: Neoplastic Process

Score 0.3 or more (9):
- AR (androgen receptor)
- CD46 (CD46 molecule)
- ZNF217 (zinc finger protein 217)
- AKR1C3 (aldo-keto reductase family 1 member C3)
- TRIM24 (tripartite motif containing 24)
- KDM1A (lysine demethylase 1A)
- ASF1B (anti-silencing function 1B histone chaperone)
- CENPK (centromere protein K)
- ZNF367 (zinc finger protein 367)

Disease: Prostatic Neoplasms, Castration-Resistant
UMLS: C3658267
